Organism: Homo sapiens
Source: Enrichr library lncHUB lncRNA Co-Expression
Set type: genes whose expression correlates most with the named gene across public RNA-seq samples
Resource: https://amp.pharm.mssm.edu/lnchub/

Genes (100):
- XAGE1B (X antigen family member 1B)
- NEFM (neurofilament medium chain)
- SVOP (SV2 related protein)
- CAMKK1 (calcium/calmodulin dependent protein kinase kinase 1)
- PTPRN (protein tyrosine phosphatase receptor type N)
- IDS (iduronate 2-sulfatase)
- PITX3 (paired like homeodomain 3)
- STXBP1 (syntaxin binding protein 1)
- UNC13A (unc-13 homolog A)
- ATL1 (atlastin GTPase 1)
- SYN1 (synapsin I)
- MYL4 (myosin light chain 4)
- RGS4 (regulator of G protein signaling 4)
- HTR5A (5-hydroxytryptamine receptor 5A)
- DDC (dopa decarboxylase)
- FAM184A (family with sequence similarity 184 member A)
- NOS3 (nitric oxide synthase 3)
- RGS7 (regulator of G protein signaling 7)
- SPTB (spectrin beta, erythrocytic)
- MYMK (myomaker, myoblast fusion factor)
- ENO2 (enolase 2)
- KCNQ3 (potassium voltage-gated channel subfamily Q member 3)
- SLC4A10 (solute carrier family 4 member 10)
- INSM2 (INSM transcriptional repressor 2)
- DNAJC6 (DnaJ heat shock protein family (Hsp40) member C6)
- CAMK2B (calcium/calmodulin dependent protein kinase II beta)
- TMEM130 (transmembrane protein 130)
- CDH18 (cadherin 18)
- NYAP1 (neuronal tyrosine phosphorylated phosphoinositide-3-kinase adaptor 1)
- RIMS3 (regulating synaptic membrane exocytosis 3)
- NAPB (NSF attachment protein beta)
- SOBP (sine oculis binding protein homolog)
- SLC12A5 (solute carrier family 12 member 5)
- GPR162 (G protein-coupled receptor 162)
- GABRD (gamma-aminobutyric acid type A receptor subunit delta)
- NCDN (neurochondrin)
- TNNC2 (troponin C2, fast skeletal type)
- FAM163B (family with sequence similarity 163 member B)
- CCDC195 (coiled-coil domain containing 195)
- CDKL2 (cyclin dependent kinase like 2)
- RAB3A (RAB3A, member RAS oncogene family)
- CA11 (carbonic anhydrase 11 (inactive))
- GPR139 (G protein-coupled receptor 139)
- NRGN (neurogranin)
- NMNAT2 (nicotinamide nucleotide adenylyltransferase 2)
- MYOD1 (myogenic differentiation 1)
- BRSK1 (BR serine/threonine kinase 1)
- TMEM145 (transmembrane protein 145)
- KCNK9 (potassium two pore domain channel subfamily K member 9)
- RALYL (RALY RNA binding protein like)
- CDH15 (cadherin 15)
- REEP2 (receptor accessory protein 2)
- RUNDC3A (RUN domain containing 3A)
- PRLHR (prolactin releasing hormone receptor)
- MYT1L (myelin transcription factor 1 like)
- SCAMP5 (secretory carrier membrane protein 5)
- XAGE1A (X antigen family member 1A)
- MYL11 (myosin light chain 11)
- MARCHF4 (membrane associated ring-CH-type finger 4)
- C1orf105 (chromosome 1 open reading frame 105)
- CCDC184 (coiled-coil domain containing 184)
- KCNJ6 (potassium inwardly rectifying channel subfamily J member 6)
- FBXL16 (F-box and leucine rich repeat protein 16)
- SNAP25 (synaptosome associated protein 25)
- OLFM1 (olfactomedin 1)
- BTBD8 (BTB domain containing 8)
- SNAP91 (synaptosome associated protein 91)
- CACNB1 (calcium voltage-gated channel auxiliary subunit beta 1)
- B4GAT1 (beta-1,4-glucuronyltransferase 1)
- ROS1 (ROS proto-oncogene 1, receptor tyrosine kinase)
- CDK5R2 (cyclin dependent kinase 5 regulatory subunit 2)
- CELF3 (CUGBP Elav-like family member 3)
- BTBD9 (BTB domain containing 9)
- DGKB (diacylglycerol kinase beta)
- HCN1 (hyperpolarization activated cyclic nucleotide gated potassium channel 1)
- L1CAM (L1 cell adhesion molecule)
- PHYHIP (phytanoyl-CoA 2-hydroxylase interacting protein)
- JPH4 (junctophilin 4)
- CABP1 (calcium binding protein 1)
- MYOG (myogenin)
- RBFOX1 (RNA binding fox-1 homolog 1)
- SYNJ1 (synaptojanin 1)
- GLCCI1 (glucocorticoid induced 1)
- SULT4A1 (sulfotransferase family 4A member 1)
- ATP1A3 (ATPase Na+/K+ transporting subunit alpha 3)
- SYT1 (synaptotagmin 1)
- DLG4 (discs large MAGUK scaffold protein 4)
- SNCB (synuclein beta)
- CTXN2 (cortexin 2)
- SLC18A1 (solute carrier family 18 member A1)
- DPY19L1 (dpy-19 like C-mannosyltransferase 1)
- MRLN (myoregulin)
- GNG3 (G protein subunit gamma 3)
- MYBPH (myosin binding protein H)
- CHRND (cholinergic receptor nicotinic delta subunit)
- SFTA2 (surfactant associated 2)
- APBA1 (amyloid beta precursor protein binding family A member 1)
- FAIM2 (Fas apoptotic inhibitory molecule 2)
- ADGRF5 (adhesion G protein-coupled receptor F5)
- SYP (synaptophysin)

Gene list: LINC00440
